Relations of Homo sapiens GOLGA8A in MSigDB transcription factor motif sets, through Pathway Commons

GOLGA8A has its expression controlled by IL10; MAZ; MEIS1; SP1; TGIF1.